chemokine (C-C motif) ligand 12 binding
Sus scrofa, Gene Ontology annotations

Binding to chemokine (C-C motif) ligand 12.

Identifier: GO:0035716
Synonyms: CCL12 binding
Parent terms: is a C-C chemokine binding
Aspect: molecular function
Evidence codes: IEA electronic annotation

Genes annotated directly (1):
- CCR2 (C-C motif chemokine receptor 2): enables, IEA
